Organism: Homo sapiens
Source: Enrichr library CCLE Proteomics 2020
Set type: proteins with high abundance in a cell line or tissue by mass spectrometry
Resource: https://portals.broadinstitute.org/ccle

Genes (278):
AASDH, ABCC2, ABHD4, ACOT13, ACTB, ADAM12, ADIPOR2, AEBP2, AGPS, AKR1D1, ALDH1L1, ALDH3A1, ALDH6A1, ALG10, ALPP, ANAPC11, ANO1, ANXA8, APOH, ARHGEF38, ARRDC1, ASGR1, ASGR2, ASS1, ATP6V0A4,
B3GNT2, BAD, BAG5, BCKDHB, BSCL2, BUB1, C1QTNF6, C1RL, C5, C8orf82, CAMK2G, CAPN13, CBX7, CCDC127, CCDC144A, CCDC77, CCNB3, CCNE1, CDH12, CEP20, CEP250, CES1, CFAP45, CHST14, CHST6,
CIRSR, CLDN4, CLDN6, CLSTN3, CNTROB, COL5A3, COL7A1, COQ3, CSF2RA, CYP4F12, DAGLB, DCAF1, DCX, DDA1, DDRGK1, DDX11, DDX41, DECR2, DHCR7, DIP2A, DLST, DNAH3, DNAL1, DTYMK, DUSP16,
DYNLT1, EIF2AK1, ELF3, ENKD1, ENPP3, EPPK1, ERCC6, EVPL, FAM89B, FANCL, FBP1, FBXO4, FGFR3, FREM1, FRK, GALNT10, GALNT12, GDA, GLUL, GPR155, GRHL2, GSTZ1, HBG2, HERPUD2, HFE,
HIVEP1, HSD17B10, HTR2B, IFT54, ING4, INTS6, IRF2BPL, IRF6, ISCA2, ITGA10, ITGB4, JUND, KANSL3, KAZN, KCTD20, KDF1, KDM4A, KGD4, KLHDC2, KLHL14, KLK6, KRT72, LAMC2, LCN2, LCORL,
LIMCH1, LRRC45, LRRK2, LY6D, LYPD3, MAGEB1, MAN2B2, MANSC1, MAP3K1, MAP7, MAPK12, MATN3, MBOAT7, MCAT, MED20, MEGF10, METAP1D, METTL15, MIDN, MIEF2, MIGA2, MITD1, MKNK1, MLF2, MLH3,
MPZ, MRPL18, MRPS26, MSLN, MTARC1, MUC4, MUS81, MYH1, MYH4, MYL11, NAA80, NACC1, NCCRP1, NCOA4, NCOR2, NFKBIL1, NLRP2, NPC2, NPL, NR0B1, NR1H2, NRK, OCIAD2, OGDH, OGDHL,
OLAH, PAQR7, PATJ, PCDHGC4, PDCD6, PDE8B, PDILT, PEX14, PGAP2, PHF23, PLA2G12B, PLD2, PLSCR3, PLXNA4, PNKD, PRKG1, PROM2, PSCA, PTGES, PTGIS, RAD54L, RADX, RBBP7, RBM45, RBM47,
RCAN3, RCC1, RCOR1, RFK, RNASE1, RNF169, RNF185, RTL1, RUBCNL, RUSC2, RXRA, RXRG, S100P, SACK1G, SAP130, SAP30L, SCN3A, SCNN1A, SDHAF4, SEMA6B, SFN, SGIP1, SIGIRR, SIRT7, SKP2,
SLC12A5, SLC12A7, SLC25A24, SLC29A2, SLC35F2, SLC67A2, SMIM20, SMPDL3B, SNAPC1, SNW1, SNX19, SPG7, SSX2, SSX5, STX17, SUDS3, SULF2, TEPSIN, TERF1, TGFB2, THOC6, TMC4, TMEM129, TMEM267, TMOD3,
TNFRSF13B, TOP1MT, TOR2A, TP53, TRIM16, TRIM31, TUFM, UBE3D, UCHL1, UGT1A3, UNC93B1, USP28, USP9Y, VEZT, VSIG10, WDR59, WDR70, WRAP53, WWOX, YARS2, YEATS4, ZCCHC10, ZFTRAF1, ZNF354A, ZNF7,
ZNF701, ZNF747, ZSCAN12

Set: PC14 LUNG TenPx05
